Organism: Homo sapiens
Source: miEAA, GO Annotations indirect mature

microRNAs (3):
- hsa-miR-155-5p
- hsa-miR-193b-3p
- hsa-miR-7-5p

microRNA set: long-chain-aldehyde dehydrogenase activity (GO:0050061)
